Organism: Homo sapiens
Source: Harmonizome dataset CTD Gene-Chemical Interactions
Set type: chemical
Association: gene-chemical associations by manual literature curation
Measurement: association by literature curation

Genes (10):
AKR1B1 AKR1B10 CXCL8 IL6 JAK2 NOS2 PTGS2 RELA STAT5A TNF

Set: zopolrestat
Link: http://ctdbase.org/detail.go?type=chem&acc=C067172
